Organism: Homo sapiens
Source: miEAA, NPInter mature

microRNAs (10):
- hsa-miR-425-5p
- hsa-miR-140-3p
- hsa-miR-378f
- hsa-miR-422a
- hsa-miR-154-3p
- hsa-miR-450a-1-3p
- hsa-miR-506-3p
- hsa-miR-378h
- hsa-miR-378c
- hsa-miR-378a-5p

microRNA set: NONHSAG043274
